Organism: Homo sapiens
Source: DSigDB
Evidence: kinase inhibitor profiling, GSK panel

Targets (11):
- IGF1R (insulin like growth factor 1 receptor): 0.74% of control activity at 0.1uM; -1.02% of control activity at 1uM
- PTK2B (protein tyrosine kinase 2 beta): 4.44% of control activity at 1uM
- INSRR (insulin receptor related receptor): 4.26% of control activity at 0.1uM; 2.67% of control activity at 1uM
- INSR (insulin receptor): -1.85% of control activity at 0.1uM; 0.09% of control activity at 1uM
- ALK (ALK receptor tyrosine kinase): 14.58% of control activity at 1uM
- LTK (leukocyte receptor tyrosine kinase): 6.25% of control activity at 0.1uM; 5.1% of control activity at 1uM
- TSSK1B (testis specific serine kinase 1B): 7.68% of control activity at 0.1uM; 4.55% of control activity at 1uM
- PLK1 (polo like kinase 1): 13.72% of control activity at 0.1uM; 2.92% of control activity at 1uM
- FES (FES proto-oncogene, tyrosine kinase): 13.19% of control activity at 1uM
- LRRK2 (leucine rich repeat kinase 2): 13.83% of control activity at 1uM
- TSSK2 (testis specific serine kinase 2): 8.75% of control activity at 1uM

Compound: GSK2110236A
